Organism: Xenopus laevis
Source: Gene Ontology annotations
Aspect: cellular component
Evidence codes: IEA electronic annotation; ISS sequence or structural similarity

Genes annotated directly (2):
- clvs1.L (clavesin 1 L homeolog): located in, ISS; IEA
- dennd1a.S (DENN domain containing 1A S homeolog): located in, ISS; IEA

Genes annotated directly: located in, IEA (39):
clvs1.S, clvs2.L, dennd1b.L, dennd1b.S, dennd1c.L, dnajc6.L, dnajc6.S, dnm1.S, dnm2.L, dnm2.S, gak.S, hip1.S, hip1r.L, hip1r.S, myo6.L, myo6.S, pheta1.L, pheta2.L, pheta2.S, picalm.L, picalm.S, picalml.S, pik3c2a.L, pik3c2a.S, rab35l.L,
rab35l.S, sh3bp4.L, sh3bp4.S, snap91.L, snap91.S, tnk2.L, tnk2.S, tnk2l.L, tnk2l.S, vps33a.L, vps33a.S, vps41.S, wipi1.S, XB5957062.L

Further genes annotated to more specific terms (50):
- adcy8.L (adenylate cyclase 8 (brain) L homeolog)
- adcy8.S (adenylate cyclase 8 (brain) S homeolog)
- ap1g1.L (adaptor related protein complex 1 subunit gamma 1 L homeolog)
- ap1g2.L (adaptor related protein complex 1 subunit gamma 2 L homeolog)
- ap1g2.S (adaptor related protein complex 1 subunit gamma 2 S homeolog)
- ap1m1.S (adaptor related protein complex 1 subunit mu 1 S homeolog)
- ap1m2.L (adaptor related protein complex 1 subunit mu 2 L homeolog)
- ap1m2.S (adaptor related protein complex 1 subunit mu 2 S homeolog)
- ap1s1.L (adaptor related protein complex 1 subunit sigma 1 L homeolog)
- ap1s1.S (adaptor related protein complex 1 subunit sigma 1 S homeolog)
- ap1s2.L (adaptor related protein complex 1 subunit sigma 2 L homeolog)
- ap1s2.S (adaptor related protein complex 1 subunit sigma 2 S homeolog)
- ap1s3.L (adaptor related protein complex 1 subunit sigma 3 L homeolog)
- ap1s3.S (adaptor related protein complex 1 subunit sigma 3 S homeolog)
- ap2a1.L (adaptor related protein complex 2 subunit alpha 1 L homeolog)
- ap2a2.L (adaptor related protein complex 2 subunit alpha 2 L homeolog)
- ap2s1.L (adaptor related protein complex 2 subunit sigma 1 L homeolog)
- ap3b1.L (adaptor related protein complex 3 subunit beta 1 L homeolog)
- ap3b2.S (adaptor related protein complex 3 subunit beta 2 S homeolog)
- atp6ap2.L (ATPase, H+ transporting, lysosomal accessory protein 2 L homeolog)
- atp6ap2.S (ATPase, H+ transporting, lysosomal accessory protein 2 S homeolog)
- atp6v0a1.L (ATPase, H+ transporting, lysosomal V0 subunit a1 L homeolog)
- atp6v0a1.S (ATPase, H+ transporting, lysosomal V0 subunit a1 S homeolog)
- atp6v0b.L (ATPase, H+ transporting, lysosomal 21kDa, V0 subunit b L homeolog)
- atp6v0b.S (ATPase, H+ transporting, lysosomal 21kDa, V0 subunit b S homeolog)
- atp6v0c.L (ATPase, H+ transporting, lysosomal 16kDa, V0 subunit c L homeolog)
- atp6v0c.S (ATPase, H+ transporting, lysosomal 16kDa, V0 subunit c S homeolog)
- atp6v1b2.L (ATPase, H+ transporting, lysosomal 56/58kDa, V1 subunit B2 L homeolog)
- atp6v1b2.S (ATPase, H+ transporting, lysosomal 56/58kDa, V1 subunit B2 S homeolog)
- atp6v1d.L (ATPase, H+ transporting, lysosomal 34kDa, V1 subunit D L homeolog)
- atp6v1d.S (ATPase, H+ transporting, lysosomal 34kDa, V1 subunit D S homeolog)
- atp6v1h.L (ATPase, H+ transporting, lysosomal 50/57kDa, V1 subunit H L homeolog)
- atp6v1h.S (ATPase, H+ transporting, lysosomal 50/57kDa, V1 subunit H S homeolog)
- clta.L (clathrin light chain A L homeolog)
- clta.S (clathrin light chain A S homeolog)
- cltb.L (clathrin, light chain B L homeolog)
- cltb.S (clathrin, light chain B S homeolog)
- cltc.L (clathrin, heavy chain (Hc) L homeolog)
- cltc.S (clathrin, heavy chain (Hc) S homeolog)
- cltcl1.L (clathrin heavy chain like 1 L homeolog)
- cltcl1.S (clathrin heavy chain like 1 S homeolog)
- dbnl.L (drebrin like L homeolog)
- dbnl.S (drebrin like S homeolog)
- lmbrd1.L (LMBR1 domain containing 1 L homeolog)
- necap1.L (NECAP endocytosis associated 1 L homeolog)
- necap1.S (NECAP endocytosis associated 1 S homeolog)
- necap2.L (NECAP endocytosis associated 2 L homeolog)
- rassf10.S (Ras association (RalGDS/AF-6) domain family (N-terminal) member 10 S homeolog)
- reep6.L (receptor accessory protein 6 L homeolog)
- spg21.S (SPG21, maspardin S homeolog)

GO term: clathrin-coated vesicle
A vesicle with a coat formed of clathrin connected to the membrane via one of the clathrin adaptor complexes.
Identifier: GO:0030136
Parent terms: is a coated vesicle
Child terms with annotated genes: trans-Golgi network transport vesicle (19); clathrin-coated vesicle membrane (49); clathrin-coated endocytic vesicle (4)
